GO0006595 polyamine metabolic process
Mus musculus, miEAA, miRWalk GO mature

microRNAs (8):
- mmu-miR-378a-3p
- mmu-miR-30e-5p
- mmu-miR-362-5p
- mmu-miR-7b-5p
- mmu-miR-340-5p
- mmu-miR-297a-5p
- mmu-miR-27a-3p
- mmu-miR-181a-5p
